Organism: Rattus norvegicus
Source: Alliance of Genome Resources disease annotations
Evidence codes: IEA electronic annotation

Associated genes (2):
- Sar1b (secretion associated, Ras related GTPase 1B): implicated via orthology, IEA based on SAR1 (Sce), SAR1B (Hsa), Sar1b (Mmu), sar1b (Dre)
- Pitpna (phosphatidylinositol transfer protein, alpha): implicated via orthology, IEA based on Pitpna (Mmu)

Disease: chylomicron retention disease
A lipid metabolism disorder characterized by malnutrition, failure to thrive, growth failure, vitamin E deficiency and the absence of chylomicrons and apolipoprotein B48 post-prandially. It has an autosomal recessive inheritance pattern and has material basis in mutations in the SAR1B gene on chromosome 5q31.1.
Identifier: DOID:0060357
Synonyms: ANDD; Anderson disease; Anderson syndrome; CMRD; hypobetalipoproteinemia with accumulation of apolipoprotein B-like protein in intestinal cells; lipid transport defect of intestine
Parent terms: is a hypobetalipoproteinemia; is a Malabsorption Syndromes
